DNA damage response (GO:0006974) (part 2 of 2)
Homo sapiens, miEAA, GO Annotations indirect mature

microRNAs, continued:
hsa-miR-671-5p, hsa-miR-3646, hsa-miR-6732-5p, hsa-miR-422a, hsa-miR-1910-5p, hsa-miR-3938, hsa-miR-4436b-5p, hsa-miR-4666a-5p, hsa-miR-889-3p, hsa-miR-6758-5p, hsa-miR-552-3p, hsa-miR-4665-3p, hsa-miR-2682-5p, hsa-miR-505-5p, hsa-miR-7151-3p, hsa-miR-760, hsa-miR-3667-5p, hsa-miR-139-5p, hsa-miR-3184-3p, hsa-miR-202-3p, hsa-miR-525-3p, hsa-miR-129-1-3p, hsa-miR-5197-3p, hsa-miR-548x-5p, hsa-miR-873-5p,
hsa-miR-3670, hsa-miR-4640-5p, hsa-miR-7110-5p, hsa-miR-559, hsa-miR-4763-5p, hsa-miR-3976, hsa-miR-483-5p, hsa-miR-4690-3p, hsa-miR-3167, hsa-miR-519a-5p, hsa-miR-192-5p, hsa-miR-764, hsa-miR-198, hsa-miR-6877-3p, hsa-miR-7157-5p, hsa-let-7e-5p, hsa-miR-379-3p, hsa-miR-4772-5p, hsa-miR-4802-3p, hsa-miR-7110-3p, hsa-miR-130a-3p, hsa-miR-3913-5p, hsa-miR-5787, hsa-miR-6843-3p, hsa-miR-4296,
hsa-miR-149-5p, hsa-miR-4707-5p, hsa-miR-3121-3p, hsa-miR-1915-3p, hsa-miR-6501-3p, hsa-miR-7844-5p, hsa-miR-143-5p, hsa-miR-622, hsa-miR-4719, hsa-miR-4717-3p, hsa-miR-5187-3p, hsa-miR-1288-3p, hsa-miR-6859-5p, hsa-miR-935, hsa-miR-6793-3p, hsa-miR-3666, hsa-miR-4660, hsa-miR-4763-3p, hsa-miR-1301-3p, hsa-miR-7854-3p, hsa-miR-660-3p, hsa-miR-4503, hsa-miR-6857-3p, hsa-miR-2276-3p, hsa-miR-302d-3p,
hsa-miR-5699-3p, hsa-miR-3675-5p, hsa-miR-4433a-3p, hsa-miR-4999-3p, hsa-miR-6727-3p, hsa-miR-4768-5p, hsa-miR-6819-5p, hsa-miR-603, hsa-miR-483-3p, hsa-miR-5583-5p, hsa-miR-4722-3p, hsa-miR-4646-5p, hsa-miR-6803-5p, hsa-miR-6870-5p, hsa-miR-412-3p, hsa-miR-548ae-5p, hsa-miR-3193, hsa-miR-1295b-5p, hsa-miR-4709-5p, hsa-miR-498-5p, hsa-miR-6877-5p, hsa-miR-4500, hsa-miR-148a-5p, hsa-miR-431-5p, hsa-miR-339-5p,
hsa-miR-4747-3p, hsa-miR-1913, hsa-miR-1238-5p, hsa-miR-214-3p, hsa-miR-378f, hsa-miR-19b-3p, hsa-miR-4667-3p, hsa-miR-4478, hsa-miR-5585-5p, hsa-miR-548ah-3p, hsa-miR-6829-3p, hsa-miR-877-5p, hsa-miR-589-3p, hsa-miR-888-5p, hsa-miR-345-5p, hsa-miR-5581-5p, hsa-miR-6069, hsa-miR-371a-5p, hsa-miR-6509-3p, hsa-miR-4634, hsa-miR-676-5p, hsa-miR-126-3p, hsa-miR-490-3p, hsa-miR-1271-3p, hsa-miR-375-3p,
hsa-miR-548ar-5p, hsa-miR-548aq-5p, hsa-miR-181c-5p, hsa-miR-637, hsa-miR-30d-3p, hsa-miR-3179, hsa-miR-3942-3p, hsa-miR-761, hsa-miR-6869-5p, hsa-miR-99b-5p, hsa-miR-7-1-3p, hsa-miR-4430, hsa-miR-548x-3p, hsa-miR-2114-5p, hsa-miR-152-3p, hsa-miR-6742-5p, hsa-miR-5001-5p, hsa-miR-7156-5p, hsa-miR-147b-3p, hsa-miR-1972, hsa-miR-4747-5p, hsa-miR-6810-5p, hsa-miR-6077, hsa-miR-6828-5p, hsa-miR-6809-3p,
hsa-miR-3679-3p, hsa-miR-5685, hsa-miR-6764-5p, hsa-miR-10a-3p, hsa-miR-6779-3p, hsa-miR-384, hsa-miR-514b-5p, hsa-miR-4671-5p, hsa-miR-542-3p, hsa-miR-216a-3p, hsa-miR-208b-3p, hsa-let-7a-2-3p, hsa-miR-132-3p, hsa-miR-3150a-3p, hsa-miR-613, hsa-miR-378h, hsa-miR-423-3p, hsa-miR-4795-3p, hsa-miR-23c, hsa-miR-647, hsa-miR-296-3p, hsa-miR-4708-3p, hsa-miR-3529-5p, hsa-miR-4282, hsa-miR-4436a,
hsa-miR-1252-5p, hsa-miR-502-5p, hsa-miR-188-3p, hsa-miR-3123, hsa-miR-7160-5p, hsa-miR-5197-5p, hsa-miR-4528, hsa-miR-578, hsa-miR-6083, hsa-miR-891a-3p, hsa-miR-4436b-3p, hsa-miR-6081, hsa-miR-4432, hsa-miR-4477b, hsa-miR-450a-5p, hsa-miR-1827, hsa-miR-9-5p, hsa-miR-504-5p, hsa-miR-548g-5p, hsa-miR-6720-3p, hsa-miR-6894-5p, hsa-miR-3674, hsa-miR-4437, hsa-miR-4484, hsa-miR-6831-3p,
hsa-miR-125b-5p, hsa-miR-6840-5p, hsa-miR-144-3p, hsa-miR-3937, hsa-miR-4260, hsa-miR-4494, hsa-miR-4791, hsa-miR-940, hsa-miR-642b-5p, hsa-miR-6887-5p, hsa-miR-548aq-3p, hsa-miR-6514-3p, hsa-miR-411-3p, hsa-miR-5006-3p, hsa-miR-4435, hsa-miR-181a-5p, hsa-miR-6760-5p, hsa-miR-222-5p, hsa-miR-199a-5p, hsa-miR-6858-5p, hsa-let-7c-3p, hsa-miR-7155-3p, hsa-miR-4653-3p, hsa-miR-196b-5p, hsa-miR-654-5p,
hsa-miR-146b-5p, hsa-miR-887-3p, hsa-miR-6759-5p, hsa-miR-212-3p, hsa-miR-4525, hsa-miR-301b-3p, hsa-miR-548au-5p, hsa-miR-6882-5p, hsa-miR-4319, hsa-miR-8065, hsa-miR-642a-5p, hsa-miR-3180-3p, hsa-miR-3130-3p, hsa-miR-4746-5p, hsa-miR-1279, hsa-miR-6745, hsa-miR-195-5p, hsa-miR-6729-3p, hsa-miR-6510-3p, hsa-miR-6810-3p, hsa-miR-548ap-5p, hsa-miR-4507, hsa-miR-374b-5p, hsa-miR-1255a, hsa-miR-557,
hsa-miR-6728-5p, hsa-miR-618, hsa-miR-5586-3p, hsa-miR-4538, hsa-miR-153-3p, hsa-miR-8057, hsa-miR-3689c, hsa-miR-6808-5p, hsa-miR-6756-3p, hsa-miR-210-5p, hsa-miR-92a-2-5p, hsa-miR-6746-3p, hsa-miR-219a-1-3p, hsa-miR-4745-5p, hsa-miR-4424, hsa-miR-382-5p, hsa-miR-3659, hsa-miR-3139, hsa-miR-3160-5p, hsa-miR-3617-5p, hsa-miR-4651, hsa-miR-4468, hsa-miR-5579-5p, hsa-miR-548aw, hsa-miR-6846-5p,
hsa-miR-6849-3p, hsa-miR-500a-5p, hsa-miR-378g, hsa-miR-939-3p, hsa-miR-556-5p, hsa-miR-4780, hsa-miR-6852-5p, hsa-miR-6842-3p, hsa-miR-3162-3p, hsa-miR-5583-3p, hsa-miR-6883-3p, hsa-miR-6769a-5p, hsa-miR-516b-5p, hsa-miR-4781-3p, hsa-miR-188-5p, hsa-miR-652-3p, hsa-miR-1236-5p, hsa-miR-4668-5p, hsa-miR-4727-5p, hsa-miR-4645-5p, hsa-miR-6512-3p, hsa-miR-1253, hsa-miR-4451, hsa-miR-651-3p, hsa-miR-148a-3p,
hsa-miR-6826-3p, hsa-miR-2467-5p, hsa-miR-497-3p, hsa-miR-4316, hsa-miR-6782-3p, hsa-miR-3612, hsa-miR-103a-2-5p, hsa-miR-374b-3p, hsa-miR-20a-3p, hsa-miR-6736-5p, hsa-miR-1470, hsa-miR-887-5p, hsa-miR-6848-5p, hsa-miR-3668, hsa-miR-6868-5p, hsa-miR-1208, hsa-miR-548am-3p, hsa-miR-4633-5p, hsa-miR-3613-5p, hsa-miR-4782-3p, hsa-miR-5692a, hsa-miR-6764-3p, hsa-miR-3663-5p, hsa-miR-1228-3p, hsa-miR-141-5p,
hsa-miR-519c-5p, hsa-miR-1200, hsa-miR-1238-3p, hsa-miR-4454, hsa-miR-519c-3p, hsa-miR-3178, hsa-miR-941, hsa-miR-15b-3p, hsa-miR-4659b-3p, hsa-miR-4770, hsa-miR-8089, hsa-miR-206, hsa-miR-1255b-2-3p, hsa-miR-101-5p, hsa-miR-6832-5p, hsa-miR-539-3p, hsa-miR-658, hsa-miR-6132, hsa-miR-548e-5p, hsa-miR-641, hsa-miR-1293, hsa-miR-6715b-5p, hsa-miR-2909, hsa-miR-2278, hsa-miR-526b-5p,
hsa-miR-323a-5p, hsa-miR-1229-5p, hsa-miR-320a-3p, hsa-miR-30c-5p, hsa-miR-769-5p, hsa-miR-513b-3p, hsa-miR-8080, hsa-miR-4442, hsa-miR-6506-5p, hsa-miR-3129-3p, hsa-miR-4529-5p, hsa-miR-7158-3p, hsa-miR-152-5p, hsa-miR-4756-3p, hsa-miR-379-5p, hsa-miR-3159, hsa-miR-6765-5p, hsa-miR-3974, hsa-miR-6805-3p, hsa-miR-892b, hsa-miR-6830-5p, hsa-miR-29a-3p, hsa-miR-6503-5p, hsa-miR-548n, hsa-miR-4496,
hsa-miR-655-5p, hsa-miR-4723-3p, hsa-miR-499a-5p, hsa-miR-1301-5p, hsa-miR-6757-3p, hsa-miR-30d-5p, hsa-miR-550b-2-5p, hsa-miR-23b-3p, hsa-miR-510-3p, hsa-miR-3128, hsa-miR-4677-5p, hsa-miR-4698, hsa-miR-8062, hsa-miR-6508-3p, hsa-miR-6887-3p, hsa-miR-3194-3p, hsa-miR-22-3p, hsa-miR-103a-3p, hsa-miR-584-3p, hsa-miR-106b-3p, hsa-miR-423-5p, hsa-miR-568, hsa-miR-4764-3p, hsa-miR-548au-3p, hsa-miR-6127,
hsa-miR-588, hsa-miR-4758-3p, hsa-miR-3187-5p, hsa-miR-3148, hsa-miR-6886-3p, hsa-miR-7113-5p, hsa-miR-3677-5p, hsa-miR-6784-5p, hsa-miR-6787-5p, hsa-miR-6862-5p, hsa-miR-3125, hsa-miR-4639-5p, hsa-miR-3681-3p, hsa-miR-548f-5p, hsa-miR-3622b-5p, hsa-miR-200c-3p, hsa-miR-873-3p, hsa-miR-215-3p, hsa-miR-922, hsa-miR-125b-1-3p, hsa-miR-4441, hsa-miR-6780b-3p, hsa-miR-663a, hsa-miR-6801-5p, hsa-miR-4722-5p,
hsa-miR-4514, hsa-miR-337-3p, hsa-miR-1206, hsa-miR-4761-3p, hsa-miR-30b-3p, hsa-miR-6513-3p, hsa-miR-4676-5p, hsa-miR-3611, hsa-miR-6801-3p, hsa-miR-5002-5p, hsa-miR-2052, hsa-miR-7845-5p, hsa-miR-21-5p, hsa-miR-3621, hsa-miR-3156-3p, hsa-miR-4632-3p, hsa-miR-6778-5p, hsa-miR-3174, hsa-miR-6733-3p, hsa-miR-499b-5p, hsa-miR-5001-3p, hsa-miR-6837-3p, hsa-miR-4661-5p, hsa-miR-105-5p, hsa-miR-6074,
hsa-miR-4426, hsa-miR-449a, hsa-miR-583, hsa-miR-30a-5p, hsa-miR-1260b, hsa-miR-4278, hsa-miR-454-3p, hsa-miR-490-5p, hsa-miR-4755-3p, hsa-miR-3689b-3p, hsa-miR-6748-3p, hsa-miR-450a-1-3p, hsa-miR-29b-1-5p, hsa-miR-155-5p, hsa-miR-5007-5p, hsa-miR-6741-5p, hsa-miR-4522, hsa-miR-3622b-3p, hsa-miR-7847-3p, hsa-miR-6749-3p, hsa-miR-4292, hsa-miR-548am-5p, hsa-miR-6085, hsa-miR-373-5p, hsa-miR-3944-5p,
hsa-miR-367-5p, hsa-miR-1226-3p, hsa-miR-519d-3p, hsa-miR-3667-3p, hsa-miR-6088, hsa-miR-4700-5p, hsa-miR-96-5p, hsa-miR-10a-5p, hsa-miR-548t-3p, hsa-miR-6780b-5p, hsa-miR-6767-3p, hsa-miR-548at-3p, hsa-miR-4492, hsa-miR-193b-5p, hsa-miR-199b-5p, hsa-miR-6778-3p, hsa-miR-6508-5p, hsa-miR-6760-3p, hsa-miR-499b-3p, hsa-miR-3663-3p, hsa-miR-524-3p, hsa-miR-548ay-3p, hsa-miR-139-3p, hsa-miR-1260a, hsa-miR-634,
hsa-miR-495-3p, hsa-miR-142-5p, hsa-miR-4716-5p, hsa-miR-6780a-3p, hsa-miR-21-3p, hsa-miR-196b-3p, hsa-miR-663b, hsa-miR-142-3p, hsa-miR-631, hsa-miR-875-5p, hsa-miR-328-5p, hsa-miR-6768-5p, hsa-miR-378j, hsa-miR-3201, hsa-miR-6815-5p, hsa-miR-6888-3p, hsa-miR-1246, hsa-miR-378i, hsa-miR-340-5p, hsa-miR-4760-3p, hsa-miR-1249-5p, hsa-miR-5000-5p, hsa-miR-6834-5p, hsa-miR-539-5p, hsa-miR-1537-5p,
hsa-miR-5190, hsa-miR-449c-5p, hsa-miR-6511b-5p, hsa-miR-145-3p, hsa-miR-616-3p, hsa-miR-4766-3p, hsa-miR-5004-3p, hsa-miR-610, hsa-miR-186-3p, hsa-miR-548aa, hsa-miR-199a-3p, hsa-miR-1183, hsa-miR-6750-5p, hsa-miR-218-2-3p, hsa-miR-616-5p, hsa-miR-489-3p, hsa-miR-548j-3p, hsa-miR-4526, hsa-miR-367-3p, hsa-miR-3170, hsa-miR-8072, hsa-miR-3606-5p, hsa-miR-3143, hsa-miR-493-3p, hsa-miR-4524a-3p,
hsa-miR-548aj-5p, hsa-miR-5699-5p, hsa-miR-122b-5p, hsa-miR-3925-3p, hsa-miR-520d-3p, hsa-miR-4264, hsa-miR-320d, hsa-miR-640, hsa-miR-223-5p, hsa-miR-592, hsa-miR-4687-5p, hsa-miR-4782-5p, hsa-miR-6507-3p, hsa-miR-32-5p, hsa-let-7i-5p, hsa-miR-3922-5p, hsa-miR-215-5p, hsa-miR-942-3p, hsa-miR-107, hsa-miR-6802-5p, hsa-miR-6872-5p, hsa-miR-6770-5p, hsa-miR-6512-5p, hsa-miR-4512, hsa-miR-5591-3p,
hsa-miR-7154-5p, hsa-miR-708-5p, hsa-miR-497-5p, hsa-miR-501-5p, hsa-miR-4735-5p, hsa-miR-5587-5p, hsa-miR-6796-5p, hsa-miR-4799-3p, hsa-miR-582-5p, hsa-miR-4726-5p, hsa-miR-545-3p, hsa-miR-8064, hsa-miR-625-3p, hsa-miR-16-2-3p, hsa-miR-4509, hsa-miR-449b-5p, hsa-miR-6125, hsa-miR-155-3p, hsa-miR-6863, hsa-miR-645, hsa-miR-580-5p, hsa-miR-183-5p, hsa-miR-3064-5p, hsa-miR-4749-3p, hsa-miR-1265,
hsa-miR-6502-3p, hsa-miR-4312, hsa-miR-1237-5p, hsa-miR-4425, hsa-miR-4673, hsa-miR-4757-5p, hsa-miR-548i, hsa-miR-6792-3p, hsa-miR-3155a, hsa-miR-519e-5p, hsa-miR-6854-5p, hsa-miR-770-5p, hsa-miR-6796-3p, hsa-miR-3675-3p, hsa-miR-3973, hsa-miR-875-3p, hsa-miR-138-5p, hsa-miR-128-2-5p, hsa-miR-4463, hsa-miR-548k, hsa-miR-4767, hsa-miR-668-3p, hsa-miR-7974, hsa-miR-3129-5p, hsa-miR-26b-5p,
hsa-miR-4743-5p, hsa-miR-4488, hsa-miR-6841-3p, hsa-miR-6500-5p, hsa-miR-1245b-3p, hsa-miR-4267, hsa-miR-182-5p, hsa-miR-135a-5p, hsa-miR-4328, hsa-miR-34a-3p, hsa-miR-548az-5p, hsa-miR-4533, hsa-miR-548h-3p, hsa-miR-19b-1-5p, hsa-miR-6781-5p, hsa-miR-6124, hsa-miR-585-5p, hsa-miR-3177-5p, hsa-miR-19b-2-5p, hsa-miR-6817-5p, hsa-miR-548c-3p, hsa-miR-370-5p, hsa-miR-1199-5p, hsa-miR-920, hsa-miR-1295b-3p,
hsa-miR-548e-3p, hsa-miR-4720-3p, hsa-miR-4664-5p, hsa-miR-451a, hsa-miR-3688-3p, hsa-miR-4472, hsa-miR-3940-3p, hsa-miR-216b-5p, hsa-miR-216b-3p, hsa-miR-548an, hsa-miR-7162-5p, hsa-miR-5584-5p, hsa-miR-145-5p, hsa-miR-100-5p, hsa-miR-126-5p, hsa-miR-4481, hsa-miR-629-3p, hsa-miR-194-5p, hsa-miR-4329, hsa-miR-6817-3p, hsa-miR-632, hsa-miR-4302, hsa-miR-4434, hsa-miR-512-3p, hsa-miR-4489,
hsa-miR-4504, hsa-miR-499a-3p, hsa-miR-8069, hsa-miR-580-3p, hsa-miR-555, hsa-miR-6853-3p, hsa-miR-4519, hsa-miR-3936, hsa-miR-133a-5p, hsa-miR-6884-5p, hsa-miR-3117-3p, hsa-miR-520c-3p, hsa-miR-6813-5p, hsa-miR-3157-3p, hsa-miR-3120-3p, hsa-miR-323a-3p, hsa-miR-378b, hsa-miR-302c-5p, hsa-miR-3145-5p, hsa-miR-4418, hsa-miR-550a-3-5p, hsa-miR-4693-3p, hsa-miR-1468-3p, hsa-miR-548w, hsa-miR-6739-5p,
hsa-miR-4732-5p, hsa-miR-4762-3p, hsa-miR-589-5p, hsa-miR-20b-3p, hsa-miR-8074, hsa-miR-30e-5p, hsa-miR-3151-5p, hsa-miR-593-3p, hsa-miR-6089, hsa-miR-450a-2-3p, hsa-miR-6892-3p, hsa-miR-1538, hsa-miR-516b-3p, hsa-miR-491-3p, hsa-miR-3664-5p, hsa-miR-330-3p, hsa-miR-3188, hsa-miR-6873-3p, hsa-miR-128-1-5p, hsa-miR-544a, hsa-miR-4778-3p, hsa-miR-8054, hsa-miR-22-5p, hsa-miR-548bb-5p, hsa-miR-3137,
hsa-miR-4797-5p, hsa-miR-6722-3p, hsa-miR-4293, hsa-miR-5692b, hsa-miR-6885-5p, hsa-miR-3714, hsa-miR-548j-5p, hsa-miR-6769b-3p, hsa-miR-937-5p, hsa-miR-4774-5p, hsa-miR-4288, hsa-miR-95-3p, hsa-miR-4728-5p, hsa-miR-6779-5p, hsa-miR-4524b-3p, hsa-miR-10b-3p, hsa-miR-4733-3p, hsa-miR-5694, hsa-miR-33a-3p, hsa-miR-4638-5p, hsa-miR-5703, hsa-miR-4493, hsa-miR-6782-5p, hsa-miR-2277-3p, hsa-miR-6751-3p,
hsa-miR-6820-3p, hsa-miR-5581-3p, hsa-miR-3124-3p, hsa-miR-1178-5p, hsa-miR-543, hsa-miR-6823-5p, hsa-miR-7843-5p, hsa-miR-124-5p, hsa-miR-486-5p, hsa-miR-3609, hsa-miR-595, hsa-miR-4632-5p, hsa-miR-3652, hsa-miR-4474-5p, hsa-miR-604, hsa-miR-5009-3p, hsa-miR-1236-3p, hsa-miR-342-5p, hsa-miR-25-3p, hsa-miR-4285, hsa-miR-3678-3p, hsa-miR-1-5p, hsa-miR-3926, hsa-miR-5680, hsa-miR-3681-5p,
hsa-miR-93-5p, hsa-miR-4261, hsa-miR-124-3p, hsa-miR-34b-5p, hsa-miR-548ah-5p, hsa-miR-1250-3p, hsa-miR-7114-3p, hsa-miR-4700-3p, hsa-miR-4477a, hsa-miR-7975, hsa-miR-4661-3p, hsa-miR-3189-3p, hsa-miR-3141, hsa-miR-187-5p, hsa-miR-7160-3p, hsa-miR-7150, hsa-miR-664a-3p, hsa-miR-544b, hsa-miR-1285-5p, hsa-miR-6848-3p, hsa-miR-661, hsa-miR-521, hsa-miR-513b-5p, hsa-miR-1244, hsa-miR-548ae-3p,
hsa-miR-7108-3p, hsa-miR-6790-5p, hsa-miR-1285-3p, hsa-miR-3924, hsa-miR-4536-5p, hsa-miR-3921, hsa-miR-300, hsa-miR-3925-5p, hsa-miR-4714-5p, hsa-miR-4263, hsa-miR-302d-5p, hsa-miR-5697, hsa-miR-7704, hsa-miR-208a-5p, hsa-miR-486-3p, hsa-miR-2116-3p, hsa-miR-218-5p, hsa-miR-346, hsa-miR-136-3p, hsa-miR-26a-1-3p, hsa-miR-219b-3p, hsa-miR-4667-5p, hsa-miR-1912-3p, hsa-miR-5010-5p, hsa-miR-7856-5p,
hsa-miR-203b-3p, hsa-miR-214-5p, hsa-miR-365a-3p, hsa-miR-18a-5p, hsa-miR-4748, hsa-miR-6856-3p, hsa-miR-4262, hsa-miR-6820-5p, hsa-miR-383-5p, hsa-miR-26a-5p, hsa-miR-1182, hsa-miR-205-5p, hsa-miR-668-5p, hsa-miR-6894-3p, hsa-miR-6815-3p, hsa-miR-4466, hsa-miR-32-3p, hsa-miR-5002-3p, hsa-miR-3908, hsa-miR-7112-3p, hsa-miR-518d-5p, hsa-miR-1303, hsa-miR-619-3p, hsa-miR-1225-5p, hsa-miR-6763-3p,
hsa-miR-411-5p, hsa-miR-3664-3p, hsa-miR-623, hsa-miR-3115, hsa-miR-6816-3p, hsa-miR-194-3p, hsa-miR-99b-3p, hsa-miR-302b-5p, hsa-miR-132-5p, hsa-miR-1248, hsa-miR-6504-3p, hsa-miR-520a-5p, hsa-miR-548as-3p, hsa-miR-15b-5p, hsa-miR-8061, hsa-miR-4307, hsa-miR-6890-5p, hsa-miR-675-5p, hsa-miR-552-5p, hsa-miR-4679, hsa-miR-1264, hsa-miR-4705, hsa-miR-1197, hsa-miR-6840-3p, hsa-miR-3911,
hsa-miR-19a-5p, hsa-miR-29b-2-5p, hsa-miR-4774-3p, hsa-let-7a-3p, hsa-miR-3689a-3p, hsa-miR-6734-3p, hsa-miR-8077, hsa-miR-4688, hsa-miR-1307-3p, hsa-miR-574-5p, hsa-miR-4777-5p, hsa-miR-4755-5p, hsa-miR-520a-3p, hsa-miR-491-5p, hsa-miR-30e-3p, hsa-miR-24-2-5p, hsa-miR-6133, hsa-miR-5192, hsa-miR-7515, hsa-miR-3180-5p, hsa-miR-2392, hsa-miR-4789-3p, hsa-miR-339-3p, hsa-miR-6733-5p, hsa-miR-4314,
hsa-miR-6857-5p, hsa-miR-485-5p, hsa-miR-4422, hsa-miR-509-3p, hsa-miR-381-3p, hsa-miR-1180-5p, hsa-miR-708-3p, hsa-miR-4801, hsa-miR-551b-5p, hsa-miR-4677-3p, hsa-miR-4256, hsa-miR-1277-5p, hsa-miR-3914, hsa-miR-6889-5p, hsa-let-7a-5p, hsa-miR-4482-3p, hsa-miR-7152-5p, hsa-miR-5195-5p, hsa-miR-4284, hsa-miR-5008-5p, hsa-miR-3196, hsa-miR-138-2-3p, hsa-miR-4254, hsa-miR-3661, hsa-miR-378d,
hsa-miR-581, hsa-miR-484, hsa-miR-6734-5p, hsa-miR-374a-3p, hsa-miR-584-5p, hsa-miR-6874-3p, hsa-miR-3149, hsa-miR-6752-3p, hsa-miR-6721-5p, hsa-miR-6839-5p, hsa-miR-378c, hsa-miR-921, hsa-miR-380-5p, hsa-miR-7162-3p, hsa-miR-3133, hsa-miR-1292-3p, hsa-miR-3156-5p, hsa-miR-7852-3p, hsa-miR-6803-3p, hsa-miR-382-3p, hsa-miR-4498, hsa-miR-18a-3p, hsa-miR-3192-5p, hsa-miR-5010-3p, hsa-miR-8082,
hsa-miR-657, hsa-miR-3180, hsa-miR-29b-3p, hsa-miR-4455, hsa-miR-6876-5p, hsa-miR-3136-3p, hsa-miR-767-3p, hsa-miR-1287-5p, hsa-miR-495-5p, hsa-miR-106a-3p, hsa-miR-16-5p, hsa-miR-6075, hsa-miR-8060, hsa-miR-6762-5p, hsa-miR-4691-5p, hsa-miR-5683, hsa-miR-6844, hsa-miR-6836-3p, hsa-miR-4530, hsa-miR-2682-3p, hsa-miR-138-1-3p, hsa-miR-4762-5p, hsa-miR-6888-5p, hsa-miR-4276, hsa-miR-5692c,
hsa-miR-6756-5p, hsa-miR-197-5p, hsa-miR-514b-3p, hsa-miR-5695, hsa-miR-4726-3p, hsa-miR-27a-3p, hsa-miR-514a-3p, hsa-miR-3927-3p, hsa-miR-31-5p, hsa-miR-429, hsa-miR-759, hsa-miR-548ak, hsa-let-7g-5p, hsa-miR-3163, hsa-miR-432-5p, hsa-miR-4663, hsa-miR-1976, hsa-miR-205-3p, hsa-miR-1225-3p, hsa-miR-1199-3p, hsa-miR-23b-5p, hsa-miR-30c-2-3p, hsa-miR-4721, hsa-miR-3169, hsa-miR-520h,
hsa-miR-196a-3p, hsa-miR-3929, hsa-miR-6807-5p, hsa-miR-4653-5p, hsa-miR-6763-5p, hsa-miR-5682, hsa-miR-372-5p, hsa-miR-8485, hsa-miR-4650-3p, hsa-miR-3912-5p, hsa-miR-302f, hsa-miR-541-5p, hsa-miR-421, hsa-miR-4253, hsa-miR-545-5p, hsa-miR-136-5p, hsa-miR-1914-5p, hsa-miR-1343-3p, hsa-miR-518c-5p, hsa-miR-548h-5p, hsa-miR-520f-5p, hsa-miR-4527, hsa-miR-373-3p, hsa-miR-223-3p, hsa-miR-4793-3p,
hsa-miR-4330, hsa-miR-4486, hsa-miR-744-3p, hsa-miR-331-3p
